TAF1C (TATA-box binding protein associated factor, RNA polymerase I subunit C)
Homo sapiens, RegNetwork

Targets (7):
TAF1A TAF1B RRN3 TRIM24 POLR1E TP53 TBP
